Glycosides
Homo sapiens, Harmonizome dataset CTD Gene-Chemical Interactions

A glycosyl compound resulting from the attachment of a glycosyl group to a non-acyl group RO-, RS-, RSe-, etc. The bond between the glycosyl group and the non-acyl group is called a glycosidic bond. By extension, the terms N-glycosides and C-glycosides are used as class names for glycosylamines and for compounds having a glycosyl group attached to a hydrocarbyl group respectively. These terms are misnomers and should not be used. The preferred terms are glycosylamines and C-glycosyl compounds, respectively. (Chemical Entities of Biological Interest Ontology, CHEBI_24400)

Link: http://ctdbase.org/detail.go?type=chem&acc=D006027
Set type: chemical
Association: gene-chemical associations by manual literature curation
Measurement: association by literature curation

Genes (4):
IL1B TNF IL6 NOS2
